Organism: Danio rerio
Source: Alliance of Genome Resources disease annotations
Evidence codes: IEA electronic annotation

Associated genes (19):
- tlr2 (toll-like receptor 2): marker via orthology, IEA based on TLR2 (Hsa)
- ccr11.1 (chemokine (C-C motif) receptor 11.1): implicated via orthology, IEA based on CCR5 (Hsa)
- sod1 (superoxide dismutase 1, soluble): marker via orthology, IEA based on SOD1 (Hsa)
- il17a/f3 (interleukin 17a/f3): marker via orthology, IEA based on IL17A (Hsa)
- cat (catalase): marker via orthology, IEA based on CAT (Hsa)
- mmp2 (matrix metallopeptidase 2): marker via orthology, IEA based on MMP2 (Hsa)
- il17a/f1 (interleukin 17a/f1): marker via orthology, IEA based on IL17A (Hsa)
- ccr2 (C-C motif chemokine receptor 2): implicated via orthology, IEA based on CCR5 (Hsa)
- tlr4ba (toll-like receptor 4b, duplicate a): marker via orthology, IEA based on TLR4 (Hsa)
- tnfa (tumor necrosis factor a (TNF superfamily, member 2)): implicated via orthology, IEA based on LTA (Hsa), TNF (Hsa)
- foxp3b (forkhead box P3b): marker via orthology, IEA based on FOXP3 (Hsa)
- slc11a2 (solute carrier family 11 member 2): implicated via orthology, IEA based on SLC11A1 (Hsa)
- il10 (interleukin 10): marker via orthology, IEA based on IL10 (Hsa)
- lta (lymphotoxin alpha (TNF superfamily, member 1)): implicated via orthology, IEA based on LTA (Hsa)
- col1a1a (collagen, type I, alpha 1a): implicated via orthology, IEA based on COL1A1 (Hsa)
- col1a1b (collagen, type I, alpha 1b): implicated via orthology, IEA based on COL1A1 (Hsa)
- foxp3a (forkhead box P3a): marker via orthology, IEA based on FOXP3 (Hsa)
- tlr9 (toll-like receptor 9): marker via orthology, IEA based on TLR9 (Hsa)
- tnfb (tumor necrosis factor b (TNF superfamily, member 2)): implicated via orthology, IEA based on LTA (Hsa), TNF (Hsa)

Disease: cutaneous leishmaniasis
A leishmaniasis that involves skin infection caused by Leishmania species, resulting in one or more cutaneous lesions.
Identifier: DOID:9111
Synonyms: American Leishmaniasis; Asian desert cutaneous leishmaniasis; Cutaneous Leishmaniases; leproid leishmaniasis; New World Leishmaniasis; Old World Leishmaniasis
Parent terms: is a leishmaniasis
Child terms with annotated genes: mucocutaneous leishmaniasis (3)
